# Microglia cells, Cerebella

Organism: Mus musculus
Source: singleCellBase
Tissue: Cerebella

Markers, PMID 30220501 (2):
Itgam Tmem119

Papers: A Single-Cell Transcriptional Atlas of the Developing Murine Cerebellum
